GO term: detoxification of inorganic compound
Species: Arabidopsis thaliana
Database: Gene Ontology annotations
Description: Any process that reduces or removes the toxicity of inorganic compounds. These include transport of such compounds away from sensitive areas and to compartments or complexes whose purpose is sequestration of inorganic compounds.
Identifier: GO:0061687
Parent terms: is a detoxification
Child terms with annotated genes: detoxification of copper ion (4); detoxification of cobalt ion (1); detoxification of zinc ion (2); detoxification of hydrogen peroxide (1); detoxification of cadmium ion (11); cellular detoxification of fluoride (1); cellular detoxification of metal ion (5)
Aspect: biological process
Evidence codes: IBA biological aspect of ancestor; IEA electronic annotation

Genes annotated directly (2):
- ABCC1 (multidrug resistance-associated protein 1): involved in, IEA
- CDT1 (cadmium tolerance 1): involved in, IBA

Further genes annotated to more specific terms (16):
AT1G02260 AT2G41705 AT3G10890 AT4G13540 CAD1 HIPP20 HIPP21 HIPP22 HMA1 HMA3 HMA5 IREG2 MTPA2 MYB49 MYB72 PCS2
